GO term: midbody
Species: Mus musculus
Database: Gene Ontology annotations
Description: A thin cytoplasmic bridge formed between daughter cells at the end of cytokinesis. The midbody forms where the contractile ring constricts, and may persist for some time before finally breaking to complete cytokinesis.
Identifier: GO:0030496
Parent terms: is a cellular anatomical structure
Child terms with annotated genes: Flemming body (33)
Aspect: cellular component
Evidence codes: EXP inferred from experiment; IBA biological aspect of ancestor; IDA direct assay; IEA electronic annotation; ISO sequence orthology; ISS sequence or structural similarity; NAS non-traceable author statement; TAS traceable author statement

Genes annotated directly (45):
- Abraxas2 (BRISC complex subunit): colocalizes with, ISS; ISO
- Ankrd45 (ankyrin repeat domain 45): is active in, IBA | located in, ISS; ISO
- Ankrd54 (ankyrin repeat domain 54): located in, IDA (part of erythroid progenitor cell) PMID:19064729; IEA
- Arf6 (ARF GTPase 6): is active in, IEA; ISO
- Arhgap33os (Rho GTPase activating protein 33, opposite strand): is active in, IBA
- Aspm (abnormal spindle microtubule assembly): located in, IDA (part of neurecto-epithelial cell; part of telencephalon) PMID:20823249; ISO; IEA
- Aurkb (aurora kinase B): is active in, IBA | located in, IDA PMID:9514916; ISS; IEA; ISO
- Aurkc (aurora kinase C): is active in, IBA | located in, ISS; ISO
- Birc5 (baculoviral IAP repeat-containing 5): located in, ISS; IEA; ISO; ISO PMID:11084331
- Cdkl5 (cyclin dependent kinase like 5): located in, ISS; ISO
- Cep55 (centrosomal protein 55): is active in, IBA | located in, IDA PMID:21909099; ISO; ISS; IEA
- Ctnnd1 (catenin delta 1): located in, ISS; ISO
- Cyld (CYLD lysine 63 deubiquitinase): colocalizes with, ISS; ISO
- Ect2 (epithelial cell transforming 2): is active in, ISO | located in, ISS; IEA; ISO
- Exoc7 (exocyst complex component 7): is active in, IEA; ISO
- Flcn (folliculin): colocalizes with, ISS; IEA; ISO
- Incenp (inner centromere protein): is active in, IBA | located in, IDA PMID:12584241; IEA; ISO
- Kif20b (kinesin family member 20B): located in, IDA PMID:23864681; IDA PMID:24173802; IEA; ISO
- Kif23 (kinesin family member 23): located in, ISO; ISS
- Map7d1 (MAP7 domain containing 1): located in, EXP PMID:35470240; IEA
- Map7d2 (MAP7 domain containing 2): located in, IDA PMID:35470240; IEA
- Mapre3 (microtubule-associated protein, RP/EB family, member 3): located in, IDA PMID:17310996
- Mitd1 (MIT, microtubule interacting and transport, domain containing 1): colocalizes with, IBA; IEA; ISO | located in, IEA; ISO
- Mplkip (M-phase specific PLK1 intereacting protein): is active in, IBA | located in, ISS; ISO
- Mplkipl1 (M-phase specific PLK1 intereacting protein like 1): is active in, IBA | located in, ISO
- Mtcl1 (microtubule crosslinking factor 1): is active in, IBA | located in, EXP PMID:23902687; IDA PMID:23902687; IEA; ISO
- Nek2 (NIMA (never in mitosis gene a)-related expressed kinase 2): located in, IDA (part of early embryonic cell (metazoa); part of 1-cell stage embryo) PMID:15479717
- Pdxp (pyridoxal (pyridoxine, vitamin B6) phosphatase): colocalizes with, ISS; IEA; ISO
- Pkp4 (plakophilin 4): colocalizes with, ISS; ISO | located in, ISS; IEA; ISO
- Plk1 (polo like kinase 1): located in, ISS; IEA; ISO; ISO PMID:23036704
- Psrc1 (proline/serine-rich coiled-coil 1): located in, IDA PMID:17310996
- Ptch1 (patched 1): located in, IDA PMID:15166316
- Ptpn13 (protein tyrosine phosphatase, non-receptor type 13): located in, IDA PMID:23108400
- Racgap1 (Rac GTPase-activating protein 1): is active in, IBA; ISO | located in, ISS; IEA; ISO
- Septin1 (septin 1): located in, IDA (part of oocyte) PMID:21932310; IEA; ISO
- Septin2 (septin 2): located in, TAS PMID:16371649; IEA
- Sirt2 (sirtuin 2): located in, IDA PMID:24334550; ISS; IEA; ISO
- Spast (spastin): colocalizes with, ISS; ISO | located in, ISS; IEA; ISO
- Tex14 (testis expressed gene 14 intercellular bridge forming factor): is active in, IBA | located in, IDA PMID:22405274; IEA
- Ttc28 (tetratricopeptide repeat domain 28): located in, IEA; ISO; ISO PMID:23036704
- Txndc9 (thioredoxin domain containing 9): located in, IDA PMID:15009089; IEA
- Usp50 (ubiquitin specific peptidase 50): is active in, IBA
- Usp8 (ubiquitin specific peptidase 8): is active in, IBA | located in, IDA PMID:18388320; ISO; IEA
- Vps4a (vacuolar protein sorting 4A): located in, NAS PMID:26040712; ISS; IEA; ISO
- Vps4b (vacuolar protein sorting 4B): located in, NAS PMID:26040712

Genes annotated directly: located in, ISS; IEA; ISO (58):
- Rack1 (receptor for activated C kinase 1)
- Luzp1 (leucine zipper protein 1)
- Ccdc69 (coiled-coil domain containing 69)
- Anxa11 (annexin A11)
- Ccdc66 (coiled-coil domain containing 66)
- Pkn2 (protein kinase N2)
- Tacc1 (transforming, acidic coiled-coil containing protein 1)
- Kif14 (kinesin family member 14)
- Osgin1 (oxidative stress induced growth inhibitor 1)
- Lats1 (large tumor suppressor)
- Ccdc124 (coiled-coil domain containing 124)
- Dapk3 (death-associated protein kinase 3)
- Firrm (FIGNL1 interacting regulator of recombination and mitosis)
- Prc1 (protein regulator of cytokinesis 1)
- Rab8a (RAB8A, member RAS oncogene family)
- Atxn10 (ataxin 10)
- Dctn3 (dynactin 3)
- Kif20a (kinesin family member 20A)
- Ralb (Ras like proto-oncogene B)
- Ttc23l (tetratricopeptide repeat domain 23-like)
- Pkn1 (protein kinase N1)
- Gnai3 (G protein subunit alpha i3)
- Ankle1 (ankyrin repeat and LEM domain containing 1)
- Arl3 (ADP-ribosylation factor-like 3)
- Chmp4b (charged multivesicular body protein 4B)
- Spart (spartin)
- Pitpnm1 (phosphatidylinositol transfer protein, membrane-associated 1)
- Ssna1 (SS nuclear autoantigen 1)
- Trappc14 (trafficking protein particle complex 14)
- Katna1 (katanin p60 (ATPase-containing) subunit A1)
- Hnrnpu (heterogeneous nuclear ribonucleoprotein U)
- BC004004 (cDNA sequence BC004004)
- Birc6 (baculoviral IAP repeat-containing 6)
- Pik3c3 (phosphatidylinositol 3-kinase catalytic subunit type 3)
- Ctdp1 (CTD phosphatase subunit 1)
- Uvrag (UV radiation resistance associated gene)
- Chmp5 (charged multivesicular body protein 5)
- Agbl5 (ATP/GTP binding protein-like 5)
- Dnm2 (dynamin 2)
- Exoc5 (exocyst complex component 5)
- Ccdc146 (coiled-coil domain containing 146)
- Ddx11 (DEAD/H box helicase 11)
- Cdc42 (cell division cycle 42)
- Kif13a (kinesin family member 13A)
- Mak (male germ cell-associated kinase)
- Gnai1 (G protein subunit alpha i1)
- Eml3 (echinoderm microtubule associated protein like 3)
- Eml4 (echinoderm microtubule associated protein like 4)
- Noazfp (nucleolar atypical zinc finger)
- Rap2a (RAS related protein 2a)
- Nudc (nudC nuclear distribution protein)
- Triobp (TRIO and F-actin binding protein)
- Gnai2 (G protein subunit alpha i2)
- Mtcl2 (microtubule crosslinking factor 2)
- Mical1 (microtubule associated monooxygenase, calponin and LIM domain containing 1)
- Tbck (TBC1 domain containing kinase)
- Ist1 (IST1 factor associated with ESCRT-III)
- Rcc2 (regulator of chromosome condensation 2)

Genes annotated directly: located in, ISO (42):
Dtnbp1 Defa9 Cenpe Defa31 Pik3cb Bcl3 Poldip2 Defa23 Defa1 Rad21 Lyrm1 Defa3 Katnbl1 Defa15 Nexmif Apc2 Defa7 1700009N14Rik Defa26 Defa16 Kif3b Mbd5 Erh Rasl2-9 Defa25
Wiz Pin1 Defa10 Stx2 Defa2 Defa5 Fam50b Cenpv Cpeb3 Defa13 Defa22 Cit Vamp8 Gnl3 Ciao2b Syne1 Defa24

Genes annotated directly: located in, IEA; ISO (40):
- Arl8a (ADP-ribosylation factor-like 8A)
- Anln (anillin, actin binding protein)
- Nat10 (N-acetyltransferase 10)
- Arl2bp (ADP-ribosylation factor-like 2 binding protein)
- Slc2a1 (solute carrier family 2 (facilitated glucose transporter), member 1)
- Chmp1b (charged multivesicular body protein 1B)
- Mical3 (microtubule associated monooxygenase, calponin and LIM domain containing 3)
- Ran (RAN, member RAS oncogene family)
- Mark4 (MAP/microtubule affinity regulating kinase 4)
- Iqgap1 (IQ motif containing GTPase activating protein 1)
- Chmp7 (charged multivesicular body protein 7)
- Shcbp1 (Shc SH2-domain binding protein 1)
- Gem (GTP binding protein overexpressed in skeletal muscle)
- Chmp2b (charged multivesicular body protein 2B)
- Exoc3 (exocyst complex component 3)
- Chmp4c (charged multivesicular body protein 4C)
- Myh10 (myosin, heavy polypeptide 10, non-muscle)
- Keap1 (kelch-like ECH-associated protein 1)
- Cenpf (centromere protein F)
- Urb2 (URB2 ribosome biogenesis 2 homolog (S. cerevisiae))
- Clic4 (chloride intracellular channel 4)
- Cdca8 (cell division cycle associated 8)
- Safb (scaffold attachment factor B)
- Hspa5 (heat shock protein family A (Hsp70) member 5)
- Kif4 (kinesin family member 4)
- Chmp6 (charged multivesicular body protein 6)
- Gdi1 (GDP dissociation inhibitor 1)
- Sccpdh (saccharopine dehydrogenase (putative))
- Crmp1 (collapsin response mediator protein 1)
- Cdk1 (cyclin dependent kinase 1)
- Septin7 (septin 7)
- Ppp1cc (protein phosphatase 1 catalytic subunit gamma)
- Chmp1a (charged multivesicular body protein 1A)
- Vps37b (vacuolar protein sorting 37B)
- Sh3glb1 (SH3-domain GRB2-like B1 (endophilin))
- Arl8b (ADP-ribosylation factor-like 8B)
- Chmp2a (charged multivesicular body protein 2A)
- Anxa2 (annexin A2)
- Septin12 (septin 12)
- Hsp90b1 (heat shock protein 90, beta (Grp94), member 1)

Genes annotated directly: located in, ISS; IEA (6):
- Cep44 (centrosomal protein 44)
- Rhoa (ras homolog family member A)
- Spag5 (sperm associated antigen 5)
- Svil (supervillin)
- Ttll12 (tubulin tyrosine ligase-like family, member 12)
- Ypel5 (yippee like 5)

Genes annotated directly: is active in, IBA | located in, ISS; IEA; ISO (12):
Cep126 Zfyve26 Rab11fip4 Rab11fip3 Alkbh4 Zfyve19 Klhl9 Hepacam2 Map10 Entr1 Klhdc8b Jtb

Genes annotated directly: located in, IEA (4):
Rasgef1b, Septin6, Rnf8, Ssh1

Genes annotated directly: located in, ISO; IEA (4):
- Chmp3 (charged multivesicular body protein 3)
- Lzts2 (leucine zipper, putative tumor suppressor 2)
- Katnb1 (katanin p80 (WD40-containing) subunit B 1)
- Rdx (radixin)

Complexes and other annotated entities (1):
- VPS4A/B complex: located in, NAS PMID:26040712

Further genes annotated to more specific terms (18):
Exoc4 Usp3 Agap2 Exoc2 Pdcd6ip Exoc1 Celf2 Il16 C9orf72 Rala Nup62 Tsg101 Cntrl Exoc6 Or2a7 Capg Foxl2 Stk17b
